Gene list: PMC3762275 F2
Species: Homo sapiens
Database: Enrichr library PFOCR Pathways 2023
Study: PMC3762275
Set type: genes read from a pathway figure of a published paper
Resource: https://pfocr.wikipathways.org/

Genes (13):
- BCL10 (BCL10 immune signaling adaptor)
- IRAK1 (interleukin 1 receptor associated kinase 1)
- IRAK4 (interleukin 1 receptor associated kinase 4)
- TLR6 (toll like receptor 6)
- JUN (Jun proto-oncogene, AP-1 transcription factor subunit)
- SRC (SRC proto-oncogene, non-receptor tyrosine kinase)
- CARD9 (caspase recruitment domain family member 9)
- FOS (Fos proto-oncogene, AP-1 transcription factor subunit)
- TRAF6 (TNF receptor associated factor 6)
- MYD88 (MYD88 innate immune signal transduction adaptor)
- TLR2 (toll like receptor 2)
- SYK (spleen associated tyrosine kinase)
- NLRP3 (NLR family pyrin domain containing 3)
